GO term: negative regulation of mitotic spindle elongation
Species: Schizosaccharomyces pombe
Database: Gene Ontology annotations
Description: Any process that stops, prevents or reduces the frequency, rate or extent of mitotic spindle elongation.
Identifier: GO:1902845
Synonyms: down regulation of mitotic spindle elongation; down regulation of spindle elongation during mitosis; down-regulation of mitotic spindle elongation; down-regulation of spindle elongation during mitosis; downregulation of mitotic spindle elongation; downregulation of spindle elongation during mitosis
Parent terms: is a negative regulation of cell cycle process; is a regulation of mitotic spindle elongation
Regulates: negatively regulates mitotic spindle elongation
Aspect: biological process
Evidence codes: IMP mutant phenotype

Genes annotated directly (1):
- cdc2 (cyclin-dependent protein kinase Cdk1/Cdc2): involved in, IMP PMID:19523829; IMP PMID:19686686
